Cell type: CD8+ T cell, Colorectum
Species: Mus musculus
Database: CellMarker 2.0
Cell Ontology: CL:0000625
Papers: DNA hypomethylating agents increase activation and cytolytic activity of CD8 T cells +. Molecular cell 2021 (PMID 33609448)
Tissue: Colorectum
Condition: normal

Marker genes (3):
- Cd69 (CD69 antigen): experiment (PMID 33609448)
- HLA-DR: experiment (PMID 33609448)
- Il2ra (interleukin 2 receptor, alpha chain): reported as CD25; experiment (PMID 33609448)
